Gene list: aromatic compound biosynthetic process
Species: Homo sapiens
Database: Harmonizome dataset GO Biological Process Annotations 2015
Description: The chemical reactions and pathways resulting in the formation of aromatic compounds, any substance containing an aromatic carbon ring. (Gene Ontology, GO_0019438)
Link: http://amigo.geneontology.org/amigo/term/GO:0019438
Set type: biological process

Genes (2845):
AAAS, AANAT, ABCB6, ABLIM2, ABLIM3, ABRA, ABT1, ACACA, ACACB, ACAD8, ACOT7, ACTL6A, ACTL6B, ACTR5, ACTR8, ADA, ADA2, ADCY1, ADCY10, ADCY2, ADCY3, ADCY4, ADCY5, ADCY6, ADCY7,
ADCY8, ADCY9, ADIRF, ADK, ADM, ADNP, ADNP2, ADORA2A, ADRM1, ADSL, ADSS1, ADSS2, AEBP1, AEBP2, AFF3, AFF4, AFMID, AGO1, AGO2, AGTR2, AHR, AHRR, AIRE, AJUBA, AK1,
AK2, AK3, AK5, AK7, AK8, AK9, AKIRIN2, AKNA, ALAD, ALAS1, ALAS2, ALDOA, ALKBH4, ALX1, ALX3, ALX4, ALYREF, AMD1, AMPD1, AMPD2, AMPD3, ANG, ANK1, ANP32A, APBB1,
APEX1, APRT, AQP1, AR, ARGFX, ARGLU1, ARHGAP22, ARHGAP35, ARID1A, ARID1B, ARID2, ARID3A, ARID3B, ARID3C, ARID4A, ARID4B, ARID5A, ARID5B, ARNT, ARNT2, ARRB1, ARRB2, ARX, ASCC1, ASCC2,
ASCC3, ASCL1, ASCL2, ASCL3, ASCL4, ASF1A, ASF1B, ASH1L, ASH2L, ASIP, ASMT, ASPDH, ASXL1, ASXL2, ASXL3, ATAD2, ATF1, ATF2, ATF3, ATF4, ATF5, ATF6, ATF6B, ATF7, ATF7IP,
ATF7IP2, ATG16L1, ATG16L2, ATG5, ATG7, ATIC, ATMIN, ATN1, ATOH1, ATOH7, ATOH8, ATP1B4, ATP5F1A, ATP5F1B, ATP5F1C, ATP5F1D, ATP5F1E, ATP5IF1, ATP5MC1, ATP5MC2, ATP5MC3, ATP5ME, ATP5MF, ATP5MG, ATP5MGL,
ATP5PB, ATP5PD, ATP5PF, ATP5PO, ATP6V0A1, ATP6V0A2, ATP6V0A4, ATP7A, ATRX, ATXN1, ATXN1L, ATXN3, ATXN3L, ATXN7, ATXN7L3, BACH1, BACH2, BAHD1, BANP, BARHL1, BARHL2, BARX1, BARX2, BATF, BATF2,
BATF3, BAZ1A, BAZ1B, BAZ2A, BAZ2B, BBX, BCAS3, BCL11A, BCL11B, BCL3, BCL6, BCL9L, BCLAF1, BCOR, BCORL1, BDP1, BHLHA15, BHLHA9, BHLHE22, BHLHE23, BHLHE40, BHLHE41, BIRC2, BIRC5, BMAL1,
BMAL2, BMPR1A, BMPR2, BNC1, BNC2, BPTF, BRD2, BRD3, BRD4, BRD7, BRD8, BRD9, BRDT, BRF1, BRF2, BRMS1, BRMS1L, BRPF1, BRWD1, BSX, BTF3, BTG2, BTK, BUD23, BZW1,
C1D, C1QBP, C5AR1, CAD, CALCOCO1, CALCRL, CAMTA1, CAMTA2, CAND2, CARF, CARM1, CASP8AP2, CASZ1, CAVIN1, CAVIN4, CBFA2T3, CBFB, CBX2, CBX3, CBX4, CBX6, CBX7, CBX8, CC2D1A, CC2D1B,
CCAR1, CCDC59, CCDC85B, CCN2, CCNC, CCND1, CCNH, CCNK, CCNL1, CCNL2, CCNT1, CCNT2, CDA, CDC40, CDC5L, CDC73, CDCA7, CDCA7L, CDK7, CDK8, CDK9, CDKN2B, CDKN2D, CDX2, CDX4,
CDYL, CEBPA, CEBPB, CEBPD, CEBPE, CEBPG, CEBPZ, CENPF, CENPU, CGAS, CGGBP1, CHAF1B, CHCHD10, CHCHD3, CHD1, CHD2, CHD3, CHD4, CHD5, CHD6, CHD7, CHD8, CHD9, CHEK2, CHMP1A,
CHRAC1, CHTOP, CHURC1, CIART, CIC, CIDEA, CIDEC, CIITA, CIPC, CIRSR, CITED1, CITED2, CITED4, CLOCK, CLP1, CMPK1, CMPK2, CNBP, CNOT1, CNOT10, CNOT11, CNOT2, CNOT3, CNOT6, CNOT6L,
CNOT7, CNOT8, CNOT9, COASY, COL4A2, COMMD1, COMMD10, COMMD2, COMMD3, COMMD4, COMMD5, COMMD6, COMMD7, COMMD8, COMMD9, COPRS, COPS2, COPS5, COX10, COX15, CPOX, CPSF1, CPSF2, CPSF3, CPSF7,
CRCP, CREB1, CREB3, CREB3L1, CREB3L2, CREB3L3, CREB3L4, CREB5, CREBBP, CREBL2, CREBRF, CREBZF, CREM, CRTC1, CRTC2, CRTC3, CRX, CRY1, CRY2, CSNK2A1, CSNK2A2, CSRNP1, CSRNP2, CSRNP3, CSTF1,
CSTF2, CSTF3, CTBP1, CTBP2, CTCF, CTCFL, CTDP1, CTNNB1, CTNND1, CTNND2, CTNS, CTPS1, CTPS2, CTR9, CUX1, CUX2, CXXC1, DACH2, DAO, DAPK3, DAXX, DBH, DBP, DCAF1, DCAKD,
DCANP1, DCK, DCT, DCTD, DDC, DDI2, DDIT3, DDN, DDT, DDX1, DDX17, DDX21, DDX3X, DDX5, DDX54, DEAF1, DEDD, DEDD2, DEK, DENND4A, DEPDC1, DGUOK, DHFR, DHFR2, DHODH,
DHX36, DHX38, DIDO1, DLX5, DMAC2L, DMAP1, DMBX1, DMRT1, DMRT2, DMRT3, DMRTA1, DMRTB1, DMRTC2, DMTF1, DNAJC2, DNMT1, DNTT, DNTTIP1, DNTTIP2, DPF1, DPF2, DPF3, DPPA2, DPPA4, DPRX,
DPY30, DPYD, DR1, DRAP1, DRG1, DRGX, DTL, DTX1, DTYMK, DUT, DUX1, DUX4L4, DUXA, DVL1, DVL2, DYNLL1, E2F1, E2F2, E2F3, E2F4, E2F5, E2F6, E2F7, E2F8, E4F1,
EAF1, EAF2, EBF1, EBF2, EBF3, EBF4, ECD, EDF1, EDRF1, EED, EEF1A1, EEF1D, EFCAB6, EGR1, EGR2, EGR3, EGR4, EHF, EID1, EID2, EID2B, EID3, EIF2AK2, ELF1, ELF2,
ELF3, ELF4, ELF5, ELK1, ELK3, ELK4, ELL, ELL2, ELL3, ELOA, ELOA2, ELOA3BP, ELOA3DP, ELOB, ELOC, ELOF1, ELP1, ELP2, ELP3, ELP4, ELP5, ELP6, EMSY, ENO1, ENTPD8,
ENY2, EOMES, EP300, EPAS1, EPC1, EPC2, ERBB2, ERBB4, ERCC2, ERCC3, ERCC6, EREG, ERF, ERG, ERN1, ERN2, ESF1, ESR1, ESR2, ESRRA, ESRRB, ESRRG, ESX1, ETS1, ETS2,
ETV1, ETV2, ETV3, ETV3L, ETV4, ETV5, ETV6, ETV7, EWSR1, EYA1, EYA2, EYA3, EYA4, EZH1, EZH2, FAAP20, FAM120B, FAM170A, FASLG, FECH, FERD3L, FEV, FEZF1, FEZF2, FGFR1,
FHIT, FHL2, FIGLA, FIZ1, FLAD1, FLI1, FLII, FLNA, FOS, FOSB, FOSL1, FOSL2, FOXA1, FOXA2, FOXA3, FOXB1, FOXB2, FOXC1, FOXC2, FOXD1, FOXD2, FOXD3, FOXD4, FOXD4L1, FOXD4L3,
FOXD4L4, FOXD4L5, FOXD4L6, FOXE1, FOXE3, FOXF1, FOXF2, FOXG1, FOXH1, FOXI1, FOXI2, FOXI3, FOXJ1, FOXJ2, FOXJ3, FOXK1, FOXK2, FOXL1, FOXL2, FOXM1, FOXN1, FOXN2, FOXN3, FOXN4, FOXO1,
FOXO3, FOXO4, FOXP1, FOXP2, FOXP3, FOXP4, FOXQ1, FOXR1, FOXR2, FOXS1, FPGS, FRYL, FSTL3, FUBP1, FUBP3, FXN, GABPA, GABPB1, GABPB2, GARS1, GART, GATA1, GATA2, GATA3, GATA4,
GATA5, GATA6, GATAD2A, GATAD2B, GBX1, GBX2, GCFC2, GCH1, GCM1, GCM2, GFI1, GFI1B, GFPT1, GFPT2, GFUS, GLI1, GLI2, GLI3, GLIS1, GLIS2, GLIS3, GMDS, GMEB1, GMEB2, GMPPA,
GMPPB, GMPR, GMPR2, GMPS, GNPNAT1, GPBP1, GPBP1L1, GPR37, GRHL1, GRHL2, GRHL3, GSX1, GSX2, GTF2A1, GTF2A1L, GTF2A2, GTF2B, GTF2E1, GTF2E2, GTF2F1, GTF2F2, GTF2H1, GTF2H3, GTF2H4, GTF2H5,
GTF2I, GTF2IRD1, GTF2IRD2, GTF2IRD2B, GTF3A, GTF3C1, GTF3C2, GTF3C3, GTF3C4, GTF3C5, GTF3C6, GUCA2B, GUCY1A1, GUCY1A2, GUCY1B1, GUCY2C, GUCY2D, GUCY2F, GUK1, GZF1, HAAO, HABP4, HACE1, HAND1, HAND2,
HBP1, HCFC1, HDAC1, HDAC10, HDAC11, HDAC2, HDAC3, HDAC4, HDAC5, HDAC6, HDAC7, HDAC8, HDAC9, HDC, HDGF, HDGFL2, HELB, HELLS, HELT, HELZ2, HES1, HES2, HES3, HES4, HES5,
HES6, HES7, HESX1, HEXIM1, HEXIM2, HEY1, HEY2, HEYL, HHEX, HIC1, HIC2, HIF1A, HIF1AN, HIF3A, HINFP, HINT1, HIP1, HIPK1, HIPK2, HIPK3, HIRA, HIVEP1, HIVEP2, HIVEP3, HLF,
HLTF, HLX, HMBOX1, HMBS, HMG20A, HMG20B, HMGA1, HMGA2, HMGN5, HMX1, HMX2, HMX3, HNF1A, HNF1B, HNF4A, HNF4G, HNRNPD, HNRNPDL, HNRNPK, HNRNPUL1, HOMEZ, HOPX, HOXA1, HOXA10, HOXA11,
HOXA13, HOXA2, HOXA3, HOXA4, HOXA5, HOXA6, HOXA7, HOXA9, HOXB1, HOXB13, HOXB2, HOXB3, HOXB4, HOXB5, HOXB6, HOXB7, HOXB8, HOXB9, HOXC10, HOXC11, HOXC12, HOXC13, HOXC4, HOXC5, HOXC6,
HOXC8, HOXC9, HOXD1, HOXD10, HOXD11, HOXD12, HOXD13, HOXD3, HOXD4, HOXD8, HOXD9, HPRT1, HR, HSF1, HSF2, HSF2BP, HSF4, HSF5, HSPA8, HTATSF1, HTR2B, HTR2C, IBA57, ICE1, ICE2,
ID1, ID2, ID3, ID4, IDO1, IFI16, IFT57, IGHMBP2, IKBKG, IKZF1, IKZF2, IKZF3, IKZF4, IKZF5, IL16, IL33, ILF2, ILF3, IMPDH1, IMPDH2, ING2, ING3, ING5, INO80B, INO80C,
INO80D, INO80E, INSM1, INSM2, IRAK1BP1, IREB2, IRF1, IRF2, IRF2BP1, IRF2BP2, IRF3, IRF4, IRF5, IRF6, IRF7, IRF8, IRF9, IRX3, IRX5, ISX, ITGB1BP1, ITGB3BP, IVNS1ABP, IWS1, JADE1,
JARID2, JAZF1, JDP2, JMJD1C, JMJD6, JUN, JUNB, JUND, KANK1, KANK2, KARS1, KAT2A, KAT2B, KAT5, KAT6A, KAT6B, KAT7, KAT8, KCNIP3, KCTD1, KDM1A, KDM1B, KDM2A, KDM2B, KDM3A,
KDM3B, KDM4A, KDM4B, KDM4C, KDM4D, KDM4E, KDM5A, KDM5B, KDM5C, KDM7A, KDM8, KEAP1, KHDRBS1, KHDRBS2, KHDRBS3, KHSRP, KLF1, KLF10, KLF11, KLF12, KLF13, KLF15, KLF16, KLF17, KLF2,
KLF3, KLF4, KLF5, KLF6, KLF7, KLF8, KLF9, KLHL31, KMO, KMT2A, KMT2B, KMT2C, KMT2D, KMT2E, KMT5A, KMT5B, KMT5C, KYNU, L3MBTL1, L3MBTL2, L3MBTL3, L3MBTL4, LBH, LBX1, LBX2,
LCOR, LCORL, LDB1, LDHC, LEF1, LEO1, LHX1, LHX2, LHX3, LHX4, LHX5, LHX6, LHX8, LIF, LIG1, LIG3, LIG4, LIMD1, LIN52, LIN54, LIN9, LITAF, LMCD1, LMO2, LMO3,
LMO4, LMX1A, LMX1B, LOXL2, LPIN1, LPIN2, LPXN, LRIF1, LRPPRC, LRRFIP1, LSM10, LSM11, LTF, LYL1, LZTS1, MACC1, MAD2L2, MAF, MAF1, MAFA, MAFB, MAFF, MAFG, MAFK, MAGEA1,
MAGOH, MAK, MAML1, MAML2, MAML3, MAMLD1, MAMSTR, MAP2K6, MAP3K7, MAP3K9, MAPDA, MAPK1, MAPK11, MAPK12, MAPK13, MAPK14, MAPK3, MAT1A, MAT2A, MAT2B, MAX, MAZ, MBD1, MBD2, MBD3,
MBD3L1, MBD3L3, MBD3L4, MBTD1, MC1R, MCIDAS, MCRS1, MCTS1, MDFIC, ME1, MEAF6, MECOM, MECP2, MED1, MED10, MED11, MED12, MED12L, MED13, MED13L, MED14, MED15, MED16, MED17, MED18,
MED19, MED20, MED21, MED22, MED23, MED24, MED25, MED26, MED27, MED28, MED29, MED30, MED31, MED4, MED6, MED7, MED8, MED9, MEF2A, MEF2C, MEF2D, MEIS1, MEIS2, MEN1, MEOX1,
MEOX2, MESP1, MESP2, MGA, MIDEAS, MIER1, MIER2, MIER3, MITF, MIXL1, MKX, MLF1, MLLT1, MLLT10, MLLT3, MLX, MLXIP, MLXIPL, MMAA, MMAB, MMACHC, MMS19, MNAT1, MNDA, MNT,
MNX1, MORF4L1, MORF4L2, MOV10, MPHOSPH8, MPI, MRGBP, MRPL12, MRTFA, MRTFB, MSC, MSGN1, MSL3, MSX1, MSX2, MT-ATP6, MT-ATP8, MTA1, MTAP, MTERF1, MTERF2, MTERF3, MTERF4, MTF1, MTHFD1,
MTHFD1L, MTHFD2, MTHFD2L, MTPAP, MXD1, MXD3, MXD4, MXI1, MYB, MYBBP1A, MYBL1, MYBL2, MYC, MYCBP, MYCBP2, MYEF2, MYF5, MYF6, MYNN, MYO5A, MYOCD, MYOD1, MYOG, MYPOP, MYRF,
MYSM1, MYT1, MYT1L, MZF1, NAA15, NAB1, NAB2, NACA, NACC1, NACC2, NADK, NADK2, NADSYN1, NAMPT, NANOG, NAPRT, NAT14, NCBP1, NCBP2, NCOA1, NCOA2, NCOA3, NCOA4, NCOA5, NCOA6,
NCOA7, NCOR1, NCOR2, NDN, NDUFA10, NEDD4L, NELFA, NELFB, NELFCD, NELFE, NEUROD1, NEUROD2, NEUROD4, NEUROD6, NEUROG1, NEUROG2, NEUROG3, NEXMIF, NFAT5, NFATC1, NFATC2, NFATC3, NFATC4, NFE2, NFE2L1,
NFE2L2, NFE2L3, NFE4, NFIA, NFIB, NFIC, NFIL3, NFIX, NFKB1, NFKB2, NFKBIB, NFKBIZ, NFRKB, NFX1, NFXL1, NFYA, NFYB, NFYC, NHLH1, NHLH2, NIF3L1, NIFK, NIPSNAP2, NKAP, NKRF,
NKX2-1, NKX2-2, NKX2-3, NKX2-5, NKX2-6, NKX2-8, NKX3-1, NKX3-2, NKX6-1, NKX6-3, NLK, NME1, NME3, NME4, NME5, NME6, NME7, NME8, NME9, NMI, NMNAT1, NMNAT2, NMNAT3, NMRK1, NMRK2,
NOBOX, NOC2L, NOCT, NOL11, NONO, NOTCH1, NOTCH2, NOTCH3, NOTCH4, NOTO, NPAS1, NPAS2, NPAS3, NPAS4, NPAT, NPM3, NPPA, NPPB, NPPC, NPR1, NPR2, NR0B1, NR0B2, NR1D1, NR1D2,
NR1H2, NR1H3, NR1H4, NR1I2, NR1I3, NR2C1, NR2C2, NR2C2AP, NR2E1, NR2E3, NR2F1, NR2F2, NR2F6, NR3C1, NR3C2, NR4A1, NR4A2, NR4A3, NR5A1, NR5A2, NR6A1, NRBF2, NRBP1, NRF1, NRIP1,
NRIP2, NRL, NSD1, NSD2, NSD3, NT5E, NUDT21, NUP107, NUP133, NUP153, NUP155, NUP160, NUP188, NUP205, NUP210, NUP214, NUP35, NUP37, NUP42, NUP43, NUP50, NUP54, NUP58, NUP62, NUP85,
NUP88, NUP93, NUP98, NUPR1, OCA2, OLIG1, OLIG2, OLIG3, ONECUT1, ONECUT2, ONECUT3, OSR1, OTP, OVOL1, OVOL2, OVOL3, PA2G4, PABPN1, PADI4, PAF1, PAH, PAICS, PANK1, PANK2, PANK3,
PANK4, PAPOLA, PAPOLB, PAPSS1, PAPSS2, PARP1, PARP14, PARP15, PATZ1, PAWR, PAX1, PAX2, PAX3, PAX4, PAX5, PAX6, PAX7, PAX8, PAX9, PAXBP1, PAXIP1, PBRM1, PBX1, PBX2, PBX3,
PBX4, PCBD1, PCBD2, PCF11, PCGF1, PCGF2, PCGF3, PCGF5, PCGF6, PCLAF, PCNA, PDPK1, PDX1, PDXK, PEG3, PELP1, PER1, PER2, PER3, PERM1, PFAS, PGM3, PGR, PHB1, PHB2,
PHF1, PHF10, PHF11, PHF12, PHF19, PHF2, PHF20, PHF21A, PHF3, PHF5A, PHF6, PHF8, PHOX2A, PHOX2B, PHRF1, PHTF1, PHTF2, PIAS1, PIAS2, PIAS3, PIAS4, PIR, PITX1, PITX2, PITX3,
PKLR, PKN1, PKN2, PKNOX1, PLAG1, PLAGL1, PLAGL2, PMEL, PML, PMM1, PMM2, PNMT, PNN, PNP, PNPO, PNRC1, PNRC2, POLA1, POLA2, POLB, POLD1, POLD2, POLD3, POLD4, POLE,
POLE2, POLE3, POLE4, POLG, POLG2, POLH, POLI, POLK, POLL, POLM, POLN, POLQ, POLR1A, POLR1B, POLR1C, POLR1D, POLR1E, POLR1F, POLR1G, POLR1H, POLR2A, POLR2B, POLR2C, POLR2D, POLR2E,
POLR2F, POLR2G, POLR2H, POLR2I, POLR2J, POLR2K, POLR2L, POLR2M, POLR3A, POLR3B, POLR3C, POLR3D, POLR3F, POLR3G, POLR3GL, POLR3H, POLR3K, POLRMT, POM121, POU1F1, POU2AF1, POU2F1, POU2F2, POU2F3, POU3F1,
POU3F2, POU3F3, POU3F4, POU4F1, POU4F2, POU5F1, POU5F1B, POU5F2, POU6F1, POU6F2, PPARA, PPARD, PPARG, PPARGC1A, PPARGC1B, PPAT, PPCDC, PPCS, PPM1A, PPOX, PPP1R10, PPP1R13L, PPP1R1B, PPP1R8, PPP5C,
PPRC1, PQBP1, PRAME, PRDM1, PRDM10, PRDM12, PRDM13, PRDM14, PRDM15, PRDM16, PRDM2, PRDM4, PRDM5, PRDM6, PRDM8, PRDM9, PREB, PRG3, PRIM1, PRIM2, PRIMPOL, PRKAA1, PRKAA2, PRKAG2, PRKCB,
PRKN, PRMT5, PRMT6, PRMT7, PROX1, PROX2, PRPS1, PRPS1L1, PRPS2, PRPSAP1, PRPSAP2, PRR13, PRTFDC1, PSAT1, PSIP1, PSMC5, PSPC1, PSTK, PTF1A, PTGER3, PTH, PTMA, PTOV1, PTPN14, PTS,
PTTG1, PUF60, PURA, PURB, PWP1, QDPR, QPRT, QTRT1, QTRT2, RAE1, RAMP2, RANBP2, RARA, RARB, RARG, RASL11A, RAX, RAX2, RB1, RB1CC1, RBBP4, RBBP5, RBBP7, RBL1, RBL2,
RBM15B, RBM39, RBM8A, RBMX, RBPJ, RBPJL, RBPMS, RCBTB1, RCOR1, RCOR2, RCOR3, REL, RELA, RELB, RERE, REST, REV1, REV3L, RFC1, RFC3, RFK, RFX1, RFX2, RFX3, RFX4,
RFX5, RFX6, RFX8, RFXANK, RGS12, RHOXF1, RING1, RIOX1, RIOX2, RIPPLY1, RIPPLY3, RLF, RLIM, RNASEH1, RNASEK, RNF10, RNF111, RNF14, RNF2, RNF4, RNGTT, RNMT, RNPS1, RO60, RORA,
RORC, RP2, RPAP1, RPAP2, RPL10, RPL10A, RPL11, RPL12, RPL13, RPL13A, RPL14, RPL15, RPL18, RPL18A, RPL19, RPL21, RPL22, RPL23, RPL23A, RPL24, RPL26, RPL26L1, RPL27, RPL27A, RPL28,
RPL29, RPL3, RPL30, RPL31, RPL32, RPL34, RPL35, RPL35A, RPL36, RPL36A, RPL37, RPL37A, RPL38, RPL39, RPL3L, RPL4, RPL41, RPL5, RPL6, RPL7, RPL7A, RPL8, RPL9, RPLP0, RPLP1,
RPLP2, RPRD1B, RPS10, RPS11, RPS12, RPS13, RPS14, RPS15, RPS15A, RPS16, RPS17, RPS18, RPS19, RPS2, RPS20, RPS21, RPS23, RPS24, RPS25, RPS27, RPS27A, RPS28, RPS29, RPS3, RPS3A,
RPS4X, RPS4Y1, RPS5, RPS6, RPS7, RPS8, RPS9, RPSA, RRAGC, RREB1, RRM1, RRM2, RRM2B, RRN3, RRP8, RSAD1, RSF1, RTF1, RTRAF, RUNX1, RUNX1T1, RUNX2, RUNX3, RUVBL1, RUVBL2,
RXRA, RXRB, RXRG, RYBP, SAFB, SAFB2, SALL1, SALL2, SALL3, SALL4, SAMD4B, SAP130, SAP18, SAP25, SAP30, SAP30BP, SAP30L, SARNP, SARS1, SARS2, SATB1, SATB2, SBNO2, SCAF1, SCAI,
SCAND1, SCMH1, SCML1, SCML2, SCML4, SCRT1, SCRT2, SCX, SCYL1, SEC14L2, SEH1L, SEPSECS, SERPINE1, SERTAD1, SERTAD2, SERTAD3, SETD1A, SETD1B, SETD2, SETD3, SETD7, SETDB1, SETSIP, SETX, SF1,
SFMBT1, SFPQ, SFSWAP, SGF29, SHMT1, SHOX, SIM1, SIM2, SIN3A, SIN3B, SIRT1, SIRT2, SIRT7, SIX1, SIX3, SIX4, SIX5, SKI, SKIC8, SKIL, SKOR1, SKOR2, SLBP, SLC11A2, SLC25A13,
SLC25A33, SLC25A38, SLC25A39, SLC26A1, SLC26A2, SLC2A4RG, SLC30A9, SLC35B2, SLC35B3, SLC35D1, SLC45A2, SLC6A3, SLIRP, SLTM, SMAD1, SMAD2, SMAD3, SMAD4, SMAD5, SMAD6, SMAD7, SMAD9, SMARCA1, SMARCA2, SMARCA4,
SMARCA5, SMARCB1, SMARCC1, SMARCC2, SMARCD2, SMARCD3, SMURF2, SMYD1, SMYD2, SNAI2, SNAI3, SNAPC1, SNAPC2, SNAPC3, SNAPC4, SNAPC5, SNCA, SND1, SNF8, SNRPB, SNRPD3, SNRPE, SNRPF, SNRPG, SNW1,
SOHLH1, SOX1, SOX10, SOX11, SOX12, SOX13, SOX14, SOX15, SOX17, SOX18, SOX2, SOX21, SOX3, SOX30, SOX4, SOX5, SOX6, SOX7, SOX8, SOX9, SP1, SP100, SP110, SP2, SP3,
SP4, SP5, SP6, SP7, SP8, SP9, SPATA22, SPATA24, SPDEF, SPEN, SPI1, SPIB, SPIC, SPIN1, SPOCD1, SPR, SPRTN, SPTA1, SPTB, SPZ1, SRA1, SRCAP, SREBF1, SREBF2, SRF,
SRFBP1, SRRM1, SRRT, SRSF1, SRSF11, SRSF2, SRSF3, SRSF4, SRSF5, SRSF6, SRSF7, SRSF9, SRY, SS18, SS18L1, SSBP3, SSRP1, SSX1, SSX3, SSX5, SSX7, ST18, STAT1, STAT2, STAT3,
STAT4, STAT5A, STAT5B, STAT6, STOML2, SUB1, SUCLA2, SUDS3, SUPT16H, SUPT3H, SUPT4H1, SUPT5H, SUPT6H, SUPT7L, SURF1, SUV39H1, SUV39H2, SUZ12, SYCP1, TAAR1, TADA1, TADA2A, TADA2B, TADA3, TAF1,
TAF10, TAF11, TAF12, TAF13, TAF1A, TAF1B, TAF1C, TAF1D, TAF1L, TAF2, TAF3, TAF4, TAF4B, TAF5, TAF5L, TAF6, TAF6L, TAF7, TAF8, TAF9, TAF9B, TAL1, TAL2, TARDBP, TBL1X,
TBL1XR1, TBL1Y, TBP, TBPL1, TBPL2, TBR1, TBX1, TBX10, TBX15, TBX18, TBX19, TBX2, TBX20, TBX21, TBX22, TBX3, TBX4, TBX5, TBX6, TBXT, TCEA1, TCEA2, TCEA3, TCEAL1, TCEAL2,
TCEAL3, TCEAL4, TCEAL5, TCEAL7, TCEAL8, TCEANC, TCEANC2, TCERG1, TCF12, TCF15, TCF19, TCF20, TCF21, TCF24, TCF25, TCF3, TCF4, TCF7, TCF7L1, TCF7L2, TCFL5, TCIRG1, TCOF1, TCP10L, TDG,
TEAD1, TEAD2, TEAD3, TEAD4, TEF, TEFM, TENM1, TENT4A, TENT4B, TERF2IP, TERT, TET1, TEX12, TFAM, TFAP2A, TFAP2B, TFAP2C, TFAP2D, TFAP2E, TFAP4, TFB1M, TFB2M, TFCP2, TFCP2L1, TFDP1,
TFDP2, TFDP3, TFE3, TFEB, TFEC, TFPT, TGFB1, TGFB1I1, TGFB2, TGIF1, TGIF2LX, TGIF2LY, TGS1, TH, THAP1, THAP11, THAP7, THOC1, THRA, THRAP3, THRB, THRSP, TIMELESS, TK1, TK2,
TLE1, TLE2, TLE3, TLE4, TLE5, TLX2, TMEM14C, TMEM18, TMF1, TNIP2, TOPORS, TOX2, TOX3, TP53, TP53BP1, TP53INP1, TP53INP2, TP63, TP73, TPH1, TPH2, TPK1, TPR, TRAF7, TRAPPC2,
TRERF1, TRIB3, TRIM22, TRIM24, TRIM27, TRIM28, TRIM29, TRIM33, TRIM37, TRIP11, TRIP13, TRIP4, TRIP6, TRNP1, TRPC1, TRPS1, TRRAP, TSC22D1, TSC22D4, TSHZ1, TSHZ2, TSHZ3, TSPO, TSPYL2, TTF1,
TTF2, TTLL5, TWIST1, TWIST2, TWNK, TXK, TXLNG, TXN, TXNIP, TYMP, TYMS, TYR, TYRP1, U2AF2, UAP1, UBA52, UBB, UBC, UBE2D1, UBE2D3, UBE2L3, UBP1, UBTF, UCHL5, UCK1,
UCK2, UCKL1, UCN2, UGDH, UGP2, UHRF1, UIMC1, UMPS, UNCX, UPF3B, UPP1, UPP2, UPRT, URI1, UROD, UROS, USF1, USF2, USP16, USP21, USP22, USP9X, UTF1, UTP4, UXS1,
UXT, VAX1, VAX2, VCP, VDR, VEZF1, VGLL1, VGLL2, VGLL3, VGLL4, VIPAS39, VOPP1, VPS25, VPS36, VPS72, VPS9D1, VSX1, VSX2, WAC, WASL, WDR5, WRN, WRNIP1, WT1, WTIP,
WWC1, WWTR1, XAB2, XBP1, XRCC5, XRCC6, XRN2, YAF2, YAP1, YBX1, YBX2, YBX3, YEATS4, YLPM1, YY1, YY1AP1, YY2, ZBED6, ZBTB1, ZBTB10, ZBTB11, ZBTB12, ZBTB14, ZBTB16, ZBTB17,
ZBTB18, ZBTB2, ZBTB20, ZBTB21, ZBTB22, ZBTB24, ZBTB25, ZBTB26, ZBTB3, ZBTB32, ZBTB33, ZBTB34, ZBTB35, ZBTB37, ZBTB38, ZBTB39, ZBTB4, ZBTB40, ZBTB41, ZBTB42, ZBTB43, ZBTB44, ZBTB45, ZBTB46, ZBTB47,
ZBTB48, ZBTB49, ZBTB5, ZBTB6, ZBTB7A, ZBTB7B, ZBTB8A, ZBTB8B, ZBTB9, ZC3H8, ZCCHC12, ZEB1, ZEB2, ZFAT, ZFHX2, ZFHX3, ZFHX4, ZFP1, ZFP14, ZFP2, ZFP28, ZFP3, ZFP30, ZFP37, ZFP41,
ZFP42, ZFP57, ZFP62, ZFP64, ZFP69, ZFP69B, ZFP82, ZFP90, ZFP92, ZFPM1, ZFPM2, ZFX, ZFY, ZGLP1, ZGPAT, ZHX1, ZHX2, ZHX3, ZIC1, ZIC2, ZIC3, ZIK1, ZIM2, ZIM3, ZKSCAN1,
ZKSCAN2, ZKSCAN3, ZKSCAN4, ZKSCAN5, ZKSCAN7, ZKSCAN8, ZMIZ1, ZMIZ2, ZMYM2, ZMYND11, ZMYND15, ZNF10, ZNF100, ZNF101, ZNF107, ZNF112, ZNF114, ZNF117, ZNF12, ZNF121, ZNF124, ZNF132, ZNF133, ZNF134, ZNF135,
ZNF136, ZNF138, ZNF14, ZNF140, ZNF141, ZNF142, ZNF143, ZNF148, ZNF154, ZNF155, ZNF157, ZNF16, ZNF160, ZNF165, ZNF169, ZNF17, ZNF174, ZNF175, ZNF18, ZNF180, ZNF181, ZNF182, ZNF184, ZNF189, ZNF19,
ZNF195, ZNF197, ZNF2, ZNF20, ZNF200, ZNF202, ZNF205, ZNF208, ZNF211, ZNF212, ZNF213, ZNF214, ZNF215, ZNF217, ZNF219, ZNF22, ZNF221, ZNF222, ZNF223, ZNF224, ZNF225, ZNF226, ZNF227, ZNF229, ZNF23,
ZNF230, ZNF232, ZNF233, ZNF234, ZNF235, ZNF236, ZNF239, ZNF24, ZNF248, ZNF25, ZNF250, ZNF251, ZNF253, ZNF254, ZNF256, ZNF257, ZNF26, ZNF260, ZNF263, ZNF264, ZNF266, ZNF267, ZNF268, ZNF273, ZNF274,
ZNF275, ZNF276, ZNF277, ZNF28, ZNF280A, ZNF280B, ZNF280C, ZNF280D, ZNF281, ZNF282, ZNF283, ZNF284, ZNF285, ZNF286A, ZNF286B, ZNF287, ZNF292, ZNF296, ZNF3, ZNF30, ZNF300, ZNF302, ZNF304, ZNF311, ZNF316,
ZNF317, ZNF318, ZNF319, ZNF32, ZNF320, ZNF322, ZNF324, ZNF324B, ZNF326, ZNF329, ZNF331, ZNF333, ZNF334, ZNF335, ZNF337, ZNF33A, ZNF33B, ZNF34, ZNF341, ZNF343, ZNF345, ZNF347, ZNF35, ZNF350, ZNF354A,
ZNF354B, ZNF354C, ZNF358, ZNF362, ZNF366, ZNF367, ZNF37A, ZNF382, ZNF383, ZNF384, ZNF385A, ZNF391, ZNF394, ZNF395, ZNF396, ZNF397, ZNF398, ZNF404, ZNF407, ZNF408, ZNF41, ZNF410, ZNF414, ZNF415, ZNF416,
ZNF417, ZNF418, ZNF419, ZNF420, ZNF423, ZNF425, ZNF426, ZNF429, ZNF43, ZNF430, ZNF431, ZNF432, ZNF433, ZNF436, ZNF438, ZNF439, ZNF44, ZNF440, ZNF441, ZNF442, ZNF443, ZNF444, ZNF445, ZNF446, ZNF449,
ZNF45, ZNF451, ZNF454, ZNF460, ZNF461, ZNF462, ZNF467, ZNF468, ZNF469, ZNF470, ZNF471, ZNF473, ZNF479, ZNF48, ZNF480, ZNF483, ZNF484, ZNF485, ZNF486, ZNF488, ZNF490, ZNF491, ZNF492, ZNF493, ZNF496,
ZNF497, ZNF500, ZNF501, ZNF502, ZNF503, ZNF506, ZNF507, ZNF510, ZNF511, ZNF512, ZNF512B, ZNF513, ZNF514, ZNF516, ZNF517, ZNF518A, ZNF518B, ZNF519, ZNF521, ZNF524, ZNF526, ZNF527, ZNF528, ZNF529, ZNF530,
ZNF532, ZNF534, ZNF536, ZNF540, ZNF541, ZNF543, ZNF544, ZNF546, ZNF547, ZNF548, ZNF549, ZNF550, ZNF551, ZNF552, ZNF554, ZNF555, ZNF556, ZNF557, ZNF558, ZNF559, ZNF560, ZNF561, ZNF562, ZNF563, ZNF564,
ZNF565, ZNF566, ZNF567, ZNF568, ZNF569, ZNF57, ZNF570, ZNF571, ZNF572, ZNF573, ZNF574, ZNF575, ZNF576, ZNF577, ZNF578, ZNF579, ZNF580, ZNF581, ZNF582, ZNF583, ZNF584, ZNF585A, ZNF585B, ZNF586, ZNF587,
ZNF592, ZNF593, ZNF594, ZNF596, ZNF597, ZNF599, ZNF600, ZNF605, ZNF606, ZNF607, ZNF610, ZNF611, ZNF613, ZNF614, ZNF615, ZNF616, ZNF618, ZNF619, ZNF620, ZNF621, ZNF623, ZNF624, ZNF625, ZNF626, ZNF627,
ZNF628, ZNF629, ZNF630, ZNF638, ZNF639, ZNF641, ZNF644, ZNF646, ZNF648, ZNF649, ZNF652, ZNF653, ZNF654, ZNF655, ZNF658, ZNF660, ZNF662, ZNF664, ZNF665, ZNF667, ZNF668, ZNF669, ZNF670, ZNF671, ZNF672,
ZNF674, ZNF675, ZNF676, ZNF677, ZNF679, ZNF680, ZNF681, ZNF682, ZNF683, ZNF684, ZNF687, ZNF688, ZNF689, ZNF69, ZNF692, ZNF696, ZNF697, ZNF699, ZNF7, ZNF70, ZNF700, ZNF701, ZNF703, ZNF705A, ZNF705D,
ZNF705G, ZNF707, ZNF708, ZNF709, ZNF71, ZNF710, ZNF711, ZNF713, ZNF714, ZNF716, ZNF718, ZNF721, ZNF726, ZNF727, ZNF729, ZNF730, ZNF732, ZNF735, ZNF736, ZNF737, ZNF74, ZNF740, ZNF746, ZNF749, ZNF750,
ZNF75A, ZNF75D, ZNF76, ZNF761, ZNF763, ZNF764, ZNF765, ZNF766, ZNF768, ZNF77, ZNF770, ZNF771, ZNF772, ZNF773, ZNF774, ZNF775, ZNF776, ZNF777, ZNF778, ZNF780A, ZNF780B, ZNF781, ZNF782, ZNF784, ZNF785,
ZNF786, ZNF787, ZNF789, ZNF79, ZNF790, ZNF791, ZNF792, ZNF793, ZNF799, ZNF8, ZNF80, ZNF800, ZNF805, ZNF808, ZNF81, ZNF812P, ZNF813, ZNF816, ZNF821, ZNF823, ZNF827, ZNF829, ZNF83, ZNF835, ZNF836,
ZNF837, ZNF84, ZNF841, ZNF844, ZNF845, ZNF846, ZNF85, ZNF850, ZNF860, ZNF862, ZNF865, ZNF875, ZNF878, ZNF879, ZNF883, ZNF891, ZNF90, ZNF91, ZNF92, ZNF93, ZNF98, ZNF99, ZSCAN1, ZSCAN10, ZSCAN16,
ZSCAN18, ZSCAN2, ZSCAN20, ZSCAN21, ZSCAN22, ZSCAN23, ZSCAN25, ZSCAN26, ZSCAN29, ZSCAN30, ZSCAN31, ZSCAN32, ZSCAN4, ZSCAN5A, ZSCAN5B, ZSCAN9, ZXDA, ZXDB, ZXDC, ZZZ3
